PFOCR Pathways 2023
Organism: Homo sapiens
Source: Enrichr
Each entry lists genes read from a pathway figure of a published paper.

JUN, PRX, KEAP1, MAK, FOS (PMC7957553 F3)
TLR2, MYD88, TOLLIP, IRAK1, TLR4 (PMC6766623 F12)
ENDOG, FAS, HTRA2, BAX, BID (PMC3346900 F4)
XBP1, RTCB, TRAF2, ATF6, EIF2A, ATF4 (PMC7268632 F2)
RHOA, TAFAZZIN, MST1, FAS, HMGCR, LPA (PMC7300268 F4)
RHOA, CA2, JUN, ROR2, CDC42 (PMC6927425 F2)
SRC, HGF, MET, IGF1, TSC2, MTOR (PMC7697003 F4)
NCKIPSD, WIPF1, PARP1, RHO, WAS, RAC1, CALM1 (PMC7398379 F5)
MAF, PPARA, COP1, IRS1, KEAP1, CUL3, GATA4, FOXO1 (PMC7593653 F5)
BNIP3, ULK1, CASTOR1, EIF4E, FOXO1 (PMC7019684 F2)
RHOA, SRC, EGF, CSF1, PTEN (PMC3585436 F4)
IRS1, PLP2, PTEN, PDK1, DEPTOR, MTOR (PMC7643360 F5)
PCNA, CDK2, CDK1, CCN2, NFKB1, NOX1, EGFR (PMC6323488 F3)
TF, DUSP1, TRF, TSC22D3, SPHK1, GC, PCK1 (PMC7396579 F3)
RHEB, PTEN, TSC2, TSC1, GRB2, MTOR (PMC3794713 F2)
GSK3B, APC, MST1, SACK1A, CCN2, SAV1 (PMC7066079 F7)
PCNA, FUT8, MAL, CDK2, RPA3 (PMC7072180 F4)
TGFB1, SMAD3, IL22, SMAD2, SMAD4, CDH1, IL22B (PMC7922523 F4)
CRKL, BCR, SMO, GAB2, GRB2, MTOR, GLI1, JAK2 (PMC7722523 F1)
CDK2, MCM6, RAC1, MCM7, GLS (PMC7586431 F3)
SOCS3, SRC, STAT3, MAK, MAPK3, MTOR, EGFR (PMC7079998 F3)
MYD88, IRF5, TRAF6, IRAK1, IRAK4, IRF7, CD14, TLR4 (PMC7177421 F1)
EGF, ECD, HEY1, MAML1, MYC, HES1 (PMC7751007 F3)
LMO2, LMO1, MELK, CCND3, TRD, KMT2A, TAL1, KIN (PMC7848762 F4)
MYD88, AK1, TRAF6, TRAF2, TAB2, TAB1, MTOR (PMC6953124 F9)
WWTR1, LATS2, YAP1, LATS1, CDX2, NF2, AMOT, TEAD4 (PMC7473788 F3)
MMP14, PDK4, MET, EPHA4, DDX60 (PMC7933770 F2)
NOTCH3, NOTCH4, NOTCH1, JAG1, JAG2, NOTCH2, DLL4, RBPJ (PMC7479251 F4)
LATS2, LATS1, APC, MST1, ATM, FOXM1, MDM2 (PMC7827855 F1)
RHEB, TSC2, ULK1, TSC1, MTOR, FOXO3, ATG13 (PMC7767644 F1)
GSDME, PANX1, BCL2, BAX, CGAS (PMC7464802 F3)
GSK3A, WIF1, STAT3, USP2, BAX, TSC2, MTOR (PMC7990371 F3)
SREBF2, STAT1, IFNG, MYC, SCAP, UCP1, IRF7, ATF4 (PMC7224208 F8)
ATF2, AIM2, IRF3, HMGB1, NLRC4, TNF (PMC3656404 F1)
MC1R, KIT, HGF, MAK, MITF, TYR (PMC7002987 F1)
NPAT, JUN, STAT2, MIA, BID, FRK (PMC6992650 F5)
GSK3B, JUN, APC, MYC, LRP6, LRP5 (PMC7853880 F1)
AR, ACE2, SARS1, ADAM17, TMPRSS2 (PMC7372205 F1)
DES, COMP, CDH5, CAT, AIP, PECAM1, OTP (PMC4524513 F1)
ACE2, CD2, MAVS, TH, MTOR, CD44 (PMC7217787 F1)
